# Fertilization

Organism: Homo sapiens
Source: Harmonizome dataset Reactome Pathways 2024
Set type: pathway
Association: protein-pathway associations from curated pathways
Measurement: association by literature curation

The union of gametes of opposite sexes during the process of sexual reproduction to form a zygote. It involves the fusion of the gametic nuclei (karyogamy) and cytoplasm (plasmogamy). (Gene Ontology, GO_0009566)

Genes (26):
- CATSPER1 (cation channel sperm associated 1)
- OVGP1 (oviductal glycoprotein 1)
- CATSPERB (catsper channel auxiliary subunit beta)
- CATSPER2 (cation channel sperm associated 2)
- IZUMO1 (izumo sperm-oocyte fusion 1)
- IZUMO4 (IZUMO family member 4)
- CATSPERD (catsper channel auxiliary subunit delta)
- KCNU1 (potassium calcium-activated channel subfamily U member 1)
- ZP4 (zona pellucida glycoprotein 4)
- ADAM30 (ADAM metallopeptidase domain 30)
- ZP1 (zona pellucida glycoprotein 1)
- ADAM20 (ADAM metallopeptidase domain 20)
- ZP2 (zona pellucida glycoprotein 2)
- SPAM1 (sperm adhesion molecule 1)
- ZP3 (zona pellucida glycoprotein 3)
- CATSPERG (catsper channel auxiliary subunit gamma)
- ACR (acrosin)
- CATSPER3 (cation channel sperm associated 3)
- IZUMO3 (IZUMO family member 3)
- HVCN1 (hydrogen voltage gated channel 1)
- ADAM21 (ADAM metallopeptidase domain 21)
- IZUMO2 (IZUMO family member 2)
- ADAM2 (ADAM metallopeptidase domain 2)
- CD9 (CD9 molecule)
- B4GALT1 (beta-1,4-galactosyltransferase 1)
- CATSPER4 (cation channel sperm associated 4)

Link: https://reactome.org/PathwayBrowser/#/R-HSA-1187000
